# negative regulation of amino acid transport

Organism: Homo sapiens
Source: Gene Ontology annotations
Aspect: biological process
Evidence codes: IDA direct assay

Any process that stops, prevents, or reduces the frequency, rate or extent of the directed movement of amino acids into, out of or within a cell, or between cells, by means of some agent such as a transporter or pore.

Genes annotated directly (2):
- SLC43A1 (solute carrier family 43 member 1): acts upstream of or within, IDA (has target start location external side of plasma membrane; has target end location cytoplasmic side of plasma membrane; has input 3,3'-diiodothyronine; has target start location external side of plasma membrane; has target end location cytoplasmic side of plasma membrane) PMID:26305885
- SLC43A2 (solute carrier family 43 member 2): acts upstream of or within, IDA (has target start location external side of plasma membrane; has target end location cytoplasmic side of plasma membrane; has input 3,3'-diiodothyronine; has target start location external side of plasma membrane; has target end location cytoplasmic side of plasma membrane) PMID:26305885

Further genes annotated to more specific terms (10):
- ABAT (4-aminobutyrate aminotransferase)
- ADORA1 (adenosine A1 receptor)
- ARL6IP5 (ARF like GTPase 6 interacting protein 5)
- GABBR1 (gamma-aminobutyric acid type B receptor subunit 1)
- GRM7 (glutamate metabotropic receptor 7)
- LEP (leptin)
- NPY5R (neuropeptide Y receptor Y5)
- RGS2 (regulator of G protein signaling 2)
- RGS4 (regulator of G protein signaling 4)
- TNF (tumor necrosis factor)

Identifier: GO:0051956
Synonyms: down regulation of amino acid transport; down-regulation of amino acid transport; downregulation of amino acid transport; negative regulation of amino acid transmembrane transport
Parent terms: is a negative regulation of amine transport; is a regulation of amino acid transport
Regulates: negatively regulates amino acid transport
Child terms with annotated genes: negative regulation of L-glutamate import across plasma membrane (2); negative regulation of glutamate secretion (3); negative regulation of gamma-aminobutyric acid secretion (2); negative regulation of glycine import across plasma membrane (2); negative regulation of L-leucine import across plasma membrane (2); negative regulation of glutamine transport (1)
